Gene list: GOBP_INDOLE_CONTAINING_COMPOUND_CATABOLIC_PROCESS
Species: Mus musculus
Database: MSigDB 2026.2.Mm, GO biological process
Description: indole-containing compound catabolic process
Exact source: GO:0042436

Members (12):
Acmsd, Afmid, Aldh9a1, Haao, Ido1, Ido2, Il4i1, Kmo, Kyat3, Kynu, Maoa, Tdo2
